TFCP2L1 (transcription factor CP2 like 1)
Homo sapiens, ChEA3 tissue library, breast

Content: genes co-expressed with the factor in samples of this tissue

Co-expressed genes (300):
PROM1, SOSTDC1, IRX1, PYGB, CA3, FOXI1, KRT15, KLK10, KLK7, SLC34A2, IL34, WFDC2, NEURL3, CCL28, NANOS1, BBOX1, GABRP, PCDH8, KRT23, TACSTD2, RP11-65B7.2, SORBS2, HS3ST2, MELTF, DEFB1,
CFTR, KRT7, NCMAP, KLK5, KLK8, ATP6V1B1, KLK6, PI3, RPTN, MMP7, LOXL4, NOXO1, GSTA1, TRPV4, MYO5B, ITGB8, TMEM213, NTRK2, LPIN1, CLDN8, HSPD1P21, SOWAHB, ACSL1, CEACAM1, BBLN,
HADH, NGFR, KIT, CRABP1, NDRG2, MIA, IGFL1, SH3RF2, GMDS, NCOA7, HRCT1, ALDH1A3, ST6GALNAC5, SLC28A3, TMPRSS11E, PLA2R1, SLPI, PGBD5, CTC-518B2.8, CXCL16, PADI2, RP11-206P5.1, SOX9, FGFBP1, FJX1,
C1orf116, MGP, MPC1, FAHD2A, PIGR, CITED4, SMPX, LTF, CLDN10, PDLIM4, PTN, ADCYAP1, COBL, ANO4, RP1-172H20.4, ERICH5, CCDC9B, CDC42EP5, LYNX1, PRKX, ARL4C, SGPP2, DAB2IP, AFDN, TMEM238,
PROM2, C6orf15, CYB5R2, RCAN2, CLDN11, IFFO2, SYNM, TTC22, DSG2, KIAA1671, NFIB, TTC9, FZD1, POPDC1, SPRR4, TLR1, TMEM51, AGAP1, MRAS, VWA1, PPP1R14C, GCHFR, SLC18B1, MMP12, SFRP1,
AC006262.11, DCHS2, RHCG, MFGE8, SPRR3, ZPLD1, MPZL1, SESTD1, NIPAL3, KLK9, NCK2, MICALL1, CLIP4, PAPSS1, F8A2, ATP6V1G3, SACK1F, PRKAG2, TAGLN, ANXA3, SCNN1A, RDH10, GNA11, AC234582.1, FGFBP2,
RBPMS, RNF225, ETV6, EFNA5, TSPO, GALNT11, PRSS12, DNER, GLYATL2, CDH19, CD59, YBX3, RCAN1, FUT2, NCCRP1, SLC20A2, GRAMD2B, EFEMP1, LITAF, TRIM2, TLR2, PSME4, EHF, ZMAT3, SNORC,
MGAT4B, MGST1, CMTM7, SCNN1G, CCL2, FDFT1, IGFL1P1, MGAM2, FAM20C, ACTBL2, DEFA10P, MTUS1, MACC1, EPPIN-WFDC6, SLC5A1, RP11-302F12.1, CNMD, POPDC3, IRS2, RIPK4, CRB3, SPINK7, DMKN, SAA2-SAA4, BHLHE41,
KLF5, GPX1, AC005351.1, PPP1CB, CDK2AP1, FZD7, NPM2, BACE2, RASAL1, RP11-467J12.4, ARHGEF37, CAPN1, CDC42EP1, KCTD1, UGP2, BTG3, C1orf122, SAV1, AC138028.1, TRIM29, CREG1, RP11-123J14.4, HSD17B12, SOX10, KAZN,
EPHB3, IRF6, HAPLN3, TRABD2B, ANXA11, CARS2, OAT, STX19, P3H2, ZNF204P, GIPC1, LY75, LEMD1, DGKI, RYK, JPH2, MMP15, RP5-862P8.2, SRI, RPS6KA1, AARD, SLC26A2, PPTC7, ETHE1, C6orf132,
KCNN4, SAA2, YWHAH, PRSS16, KANK1, GSTA4, OXGR1, NFIX, FBXO32, PRRG2, TPPP2, MALL, ARHGEF5, TLR6, RRAGD, HS3ST1, ACSS2, MAP2, LIMK2, PACSIN2, PINK1, SLC25A23, CLDN7, ASCL3, SDCBP2,
FXYD3, TMPRSS2, ADGRF1, TMEM102, MAML2, PLEKHG1, ATP1B1, KDR, CEACAM7, PDE4B, FAM3D, CBLC, GJB3, MFSD6, SPINK5, SREBF2, TBC1D4, FAM114A1, FIBIN, FSCN1, MICAL3, ENDOG, PLEKHS1, PPL, ECHDC1
